Transcription factor: ELF4 (E74 like ETS transcription factor 4)
Species: Homo sapiens
Database: ChEA3 tissue library, adipose
Content: genes co-expressed with the factor in samples of this tissue

Co-expressed genes (299):
PPP1R18, DCAF7, SERTAD2, DIAPH1, CNNM4, TSHZ3, MED14, EDEM1, SYNGAP1, JOSD1, MEF2D, RAB27A, ATP1A1, APP, TPM3, EHBP1L1, CHD3, KDM2A, LAMP1, PIAS3, AP2B1, SLC9A1, FCHSD1, MRTFA, TRERF1,
SIPA1L1, TPM4, ACTB, GLG1, CACNB1, UBQLN2, PXN, FBXO41, PIP5K1A, LASP1, CCNK, CLSTN1, MAPK13, HEG1, ARHGAP1, DDX27, MYOF, HNRNPUL1, MGAT5, TP53BP2, TIMP2, ABCC1, DAB2, CREB3L2, MYO9B,
SAMD4B, PABPC1, DOCK10, CPT1A, FXYD5, POLR2A, TMEM127, TGFB1I1, FAM168A, SLC11A2, STX2, ANKRD11, ATP2A2, RBFOX2, BRPF3, HMGXB4, MNMIP1, ATXN2L, NLGN2, STK10, ANKLE2, ACTG1, LIMK1, GLI2, ADAM10,
PDIA3, CHAMP1, CENPK, MSN, NDST2, DNMT1, MAST2, DAXX, SMCR8, MARVELD1, ENTPD4, FKBP9, SSH1, ZNF142, ILF3, IGF1R, PAQR8, CHST11, CEP164, TRIM26, SH3RF1, PRRC2A, BASP1, UBP1, ADCY7,
KDM2B, MICAL1, SLC36A1, PIGCP1, FUS, ARL4C, WDR1, WIPF1, CSGALNACT2, RNF4, SLFN11, KIRREL1, CNTNAP1, TICAM1, ACVR1, SLC7A1, SPRED2, AEBP1, GANAB, USB1, PTPN9, TMOD3, SEC61A2, GRIN2D, DPYSL3,
GPR107, RELL2, PATL1, LRRFIP1, CSNK1D, SLC17A9, CALM3, GALNT10, SLC38A7, SH3BGRL3, IFI16, ABR, ZNF618, ZYX, RIN3, GPATCH8, SNRNP200, CREB3L1, PCSK7, GPR161, BTN2A1, ARHGAP17, CLCF1, STING1, EXT1,
HSP90B1, GNB1, ADAR, ANKH, SUPT16H, PRKCA, CSK, SART3, ORAI2, MTMR11, SLC16A5, KCNAB3, ACIN1, TMEM131, ARCN1, UBE2Z, STT3A, PROSER3, PPRC1, GNB3, CAP1, RAB8A, SMAD3, SRC, PTBP1,
SIRPA, SLC38A1, POFUT2, CAPN2, ATP8B2, CNN2, SEPTIN6, COTL1, SPATS2, ANKRD52, SUPT6H, TTLL4, DEK, MMP2, SLC22A15, TTC7A, SEC16A, ERLIN1, NUMB, FBXO5, GPR173, PHC1P1, MAMLD1, HDAC7, FLNC,
SMG9, MYO1E, TRAF5, RUMY2, ELK3, RNPS1, MICAL2, WIPF2, OTUD4, GOLM1, CPNE1, ENAH, CSRP1, SGTB, VASN, ENO2, UBA1, CHST14, POM121, NIBAN1, ANTXR1, NCOA3, STAU1, CDC25B, VEGFC,
RCC2, MTCL2, CORO2A, SYNJ2, SLC43A3, KIF3A, GAL3ST4, ZNF496, LPCAT4, USP36, CAD, GNB4, PRR11, CNTROB, ASXL1, GIT2, ITPRIP, OSBPL3, TGIF1, BRD2, CHSY1, TEAD3, ATF6B, SLC45A3, RAI14,
MBOAT2, RAD54L, TAGLN2, GGA3, PDGFRB, APLP2, ADAM19, RAD51, ITGA5, ABI3BP, TRPV4, PHF21A, PTK7, CALU, SLIT2, WWC3, BCOR, DVL3, SIN3A, NT5C2, GARS1, TACC3, VAV2, SUPT5H, SPDL1,
DPF2, ARF6, DLG5, SHKBP1, SPHK1, DNAJC10, ACTR2, QSOX1, TLE4, DGKA, TRIM62, GMPS, FHL3, LARP1, ZCCHC14, CTBP2, CEP135, FN1, TGOLN2, PCDHGC3, MEAK7, E2F2, PLXNA3, RAC2
